Organism: Mus musculus
Source: SMPDB, Enrichment Map gene sets
Note: members projected from human orthologs

Genes (13):
- Akt1 (Akt serine/threonine kinase 1)
- Eif4e (eukaryotic translation initiation factor 4E)
- Eif4ebp1 (eukaryotic translation initiation factor 4E binding protein 1)
- Ins2 (insulin II)
- Insr (insulin receptor)
- Irs1 (insulin receptor substrate 1)
- Irs2 (insulin receptor substrate 2)
- Mtor (mechanistic target of rapamycin kinase)
- Pik3cg (phosphatidylinositol-4,5-bisphosphate 3-kinase catalytic subunit gamma)
- Pik3r6 (phosphoinositide-3-kinase regulatory subunit 6)
- Slc7a5 (solute carrier family 7 (cationic amino acid transporter, y+ system), member 5)
- Tsc1 (TSC complex subunit 1)
- Tsc2 (TSC complex subunit 2)

Pathway: Leucine Stimulation on Insulin Signaling
Identifier: SMP0000682
